Compound: SULFAGUANIDINE
Species: Homo sapiens
Database: Probes & Drugs

Targets (8):
- AGO2 (argonaute RISC catalytic component 2): biochemical pActivity 4.31
- AMPC: biochemical pActivity 5.2
- F2 (coagulation factor II, thrombin): biochemical pActivity 7.02
- FOLP: inhibitor
- LMNA (lamin A/C): biochemical pActivity 7.75
- PRSS1 (serine protease 1): biochemical pActivity 5.87
- PRSS2 (serine protease 2): biochemical pActivity 5.87
- PRSS3 (serine protease 3): biochemical pActivity 5.87
